Organism: Homo sapiens
Source: Harmonizome dataset Allen Brain Atlas Prenatal Human Brain Tissue Gene Expression Profiles
Set type: tissue
Association: gene-tissue associations by differential expression of gene across tissues
Measurement: gene expression by microarray

High expression (537):
ABCC12 CTCF EXOC4 RPS6KA3 PGBD4 WDSUB1 ABHD6 UXS1 TM6SF1 AICDA POU2AF2 ATF4 RUNX1T1 RPUSD4 PDXDC1 EFL1 NF2 LINC00938 METTL3 NDFIP2 ENOPH1 SRGAP2 TOR1A CCDC136 DNM3
SATB1 HEATR1 EPS8 OR52N2 RNF113A EIF3D GATA4 MPP3 KLHL32 NAGPA HSP90AB1 NIP7 ID2 DCLK1 SCO1 KCNQ5 ACTR3B SOHLH2 ZNF749 TAF5 PSMB5 ETV6 ATP1A1 TSC22D1 BRK1
MAPK9 RPL32P3 CEP63 MTPAP NR4A3 BASP1-AS1 SSX2IP MUCL1 NDRG1 KIAA0825 MAPK14 SEMA7A C1QBP SOWAHB ACTR3BP2 ATP1A4 ANKRD20A7P WASF1 WDR47 PACC1 SPRR2D RFPL3S LDB2 ANKRD27 TMEM50A
FLRT2 SYCE1 IER5 ATP5F1A ADCY3 MKRN1 MFHAS1 MED31 ZNF225 CSNK1A1P1 PCMT1 LPL PSPC1 ZBTB6 NSDHL ZNF277 PAPPA2 YARS1 LOC729317 NSUN4 JMJD1C MRPL45 SELENOS FABP3 ETV5
RAF1 SPTBN4 NGRN KAT14 MALSU1 ASAH1 MOCS2 SPRED2 PPP1R9B JMJD7 L2HGDH IFT52 ANO4 ANKRD46 ETV1 MAGI2 CCDC83 APP ADAT1 NDUFB5 TRIM67 TMEM150C C10orf88 AIMP2 RABEPK
FDCSP ELAC1 CCT3 ZNF197 OR8A1 VHL BAG5 ABCG4 ATIC SLBP NPEPPS COPG2 SARS1 VPS26C TTC5 ERICH1 SIRT4 KCNN2 TCP1 UBE2QL1 NARS2 TDRD3 PCSK7 RNASEK CSNK1A1
SH3GL2 SRRM4 SMIM1 MASP1 CLTA DIAPH2 HARS2 FBH1 FBN3 LINC01061 ZNF622 SLC25A26 GPR137 EARS2 PICALM HMGCLL1 LMNTD2 TRIB1 SNHG8 COMMD2 SLC35F2 ANAPC7 TTC1 SYCE2 KAT6B
ARPC5 MTOR RNF6 PGD TAFAZZIN LOC100288929 AKAP7 ADCYAP1R1 STX12 CHAC2 PLA2G2A BZW1 SCAI STX3 AFG3L2 SETMAR SLC25A12 NUP210L CSNK1G1 SPATS2 C9orf40 CSNK1A1L FMC1 ZNF146 LRRC55
ATP5F1B PRRG3 FHL2 DPY19L3 ADPRM CLPSL2 WFDC13 MISP CSRNP3 IARS1 VLDLR GPD1L RP1L1 CCN3 ZNF497 IQCE PRKAG2 PSMA5 MRPS7 TLE4 EML1 MRPL3 ATP6V1G2 TSG101 FSD1L
SSMEM1 RIOK1 NAAA NLRP12 SERPINI1 LOC645752 TM2D3 ATL2 UBE2V2 ITSN2 DCAF4L2 METAP1 LRRC27 IFT80 RASL10A ADAMTSL3 DDX42 SLC9B2 ANAPC11 POLR1D METTL2A TMEM102 DSTNP3 ACOX3 TAS2R7
C17orf100 MIOS FAM149A SOS1 COX7A2L FEZF2 PDCD6 NTS RBMX2 ASNS PIK3CB FERMT2 TCEAL1 GRK3 OR10AD1 LINC01599 FBXO22 FAM25A HS3ST2 HIKESHI RNF2 SESTD1 MYC TRIM23 HYLS1
LOC402644 EIF4B AFF3 PPP2R5D BECN1 CSN1S1 LUC7L COPS3 UFD1 ACTR10 ZNF780A KALRN SANBR NSMCE3 DUSP5 CHPT1 SERINC3 LINC00421 KBTBD7 EIF2A PTPN2 NME1 APLP1 TUBBP6 TMEM198B
MTMR3 ACTN2 CAMKV BBC3 RAB28 RNF34 PTGES3 GMPR2 PTBP3 ZNF358 SSBP2 ZNF793 LMTK2 MS4A2 AKT1 YWHAEP5 TMPRSS13 RNF125 DDX5 GRM3 NUAK1 FAABTP GPN1 ANKMY2 CDC5L
EFNA5 CNTN1 DIMT1 TTC4 HDIP1 RABGAP1L LARP6 PWAR5 GAS2L1 MRPS28 KRTAP22-1 SPRY2 HIVEP2 SDHB FEZ1 OSBP2 PSMC1P9 SUMO1 TRNAU1AP PSMA2 PSMD13 HCRTR1 FH RAP2A TKT
OVCA2 MYLIP LRRC24 ZNF554 NOB1 SLIT1 SAMD8 CYTIP FASTKD1 AFM QDPR ZNF830 INTS12 SUMO1P1 FOSL2 BUD31 ARFGAP3 TRUB2 YRDC DBNL LTAP1 LETMD1 MEF2C THEMIS2 MTHFD2
GPR50 TRARG1 RUVBL1 DAP3 PLCL2 SAV1 IZUMO1R LDAF1 NNT ARFGAP2 CBS ZNF585B NCAM1-AS1 VPS33B SLC71A1 PSMD6 NUP42 VTA1 LOC100131360 MRPL24 IRF2BPL TACC2 BACH2 RC3H2 GTF2E2
PTPRK OR2Y1 POLR1C PPEF1 TCN1 NDUFS3 SDF2 GUCY1A2 ASAP1 TRIQK EFCAB7 TAF11 ATXN7L1 MGLL PDCD5 ACTR3 NXPE3 EIF2B4 RHEB PSMA1 CLVS2 FBXO4 SPRR2A PRDM2 CCDC102B
COQ4 SMIM14 TFDP1 PSMB4 EIF4A1 PRRC1 DCTN2 SRGAP2C CEP15 NAGK PSMC2 POMGNT1 SIRT7 KANSL2 MAP2K6 LAMTOR1 KLHL23 SH3GL1 CMPK1 DMAC1 ZNF514 SYT16 RRN3 POLR2B EIF2B3
IL12RB2 PRPS2 CACNA1E DSCC1 ST6GAL1 TET2 LOC100289350 STPG4 NOL7 SLTM PEX5L TRAPPC8 TPM3 ACTN3 PTHLH CDK7 FA2H RAB7A NCKAP5 GADL1 LRIT1 WNT5B ARK2C RS1 RNF19B
KCNMB4 UBAC2 MRPS30 TPM3P9 POMP SKP1 EBNA1BP2 PTDSS1 ITGB3 CCT8 SLCO3A1 GATAD2B CHST15 CCL13 UBE2B NEO1 TCEAL2 ARCN1 CHD3 PRODH CDC123 MBLAC1 CRYM CHMP5 PCDHGC5
GPHN ZMPSTE24 RALYL NOL9 BRD4 MRPL44 KATNBL1 PDE1A MAP3K12 SBDS PSMC5 TCEAL4 ARHGAP20 SRD5A3 CPVL ZFPM2 B4GALNT2 ANKRD45 EIF3L ISLR2 RAB1A ADGRF5P2 SCD5 PSMD2 TERT
PRPSAP2 ABL2 FOXP1 VIPAS39 BOD1L2 IQSEC3P3 VEZT RTF2 C8A SPG21 NOP16 TAF1D

Low expression (335):
BAK1, CCNJL, ZFP36, FOXL1, LURAP1L, IMPACT, KCNQ1, SS18, FYB1, MRPS31, C2orf92, CCDC88B, KPNA4, PPP1R3C, DZIP1L, HEPH, YME1L1, ROBO3, CREB3L2, RAB11FIP1, TSPAN12, ADAMTS5, NAPSB, BMF, SLC2A1,
RNASEL, TBC1D2B, HAVCR2, ATG10, TPR, PEX19, VAMP8, IRF2, SEPHS1, HERC6, FILIP1L, E2F1, PLD1, DDR2, NCAPD2, RASSF4, BHLHE40, SLC6A8, GLIS3, SETD9, LAT2, IL17RA, TYMSOS, CALD1, CRNDE,
CD52, CASP4, TIMP3, RHBDL2, C1QB, ADARB2, TMEM79, DCBLD2, ERAP1, CSAG4, TREM2, CCNE1, TTC23, PDGFD, EMILIN2, VASN, ARFIP1, LRRN1, TNFRSF12A, RGS1, NAALADL2, CARF, IGSF11, PURA, MEIS1,
BARD1, ARHGAP28, HSD17B1, PRIMPOL, ICAM1, EFHD2, SUSD3, ARHGAP9, LTC4S, FOXO1, ARHGAP18, FSTL1, RGS10, MAPKAPK3, ANKRD7, MPEG1, CCNT1, SLC9A9, C1QA, TPGS2, WHAMMP3, ELFN1, HIF1AN, CD44, TRAM2-AS1,
USP24, LOC100272217, XPO4, DAB2, ZNF275, TTC38, P2RY12, TMEM255A, EMP3, CARINH, VASP, NLRP3, TSC22D4, ZFYVE26, RTL5, SMAD6, GPR17, LPAR6, C1QTNF6, NPHS2, SCAF11, C1orf162, CLGN, NPL, CNTLN,
LILRB4, PRDM16, PIP, ZBTB20, ANKRD19P, METTL25B, LCP1, JDP2, FBXO30, SLC7A7, SOX9, COL8A2, RGS18, TRPC6, DOCK11, PHLPP1, PPP1R3B, BCL2L12, NFKBIB, HLA-DPA1, MAP3K5, ADAM15, GPIHBP1, MAGT1, STEAP1B,
DOK1, HEXIM1, HEMGN, TWSG1, PIAS3, TBX2, LOC729305, NEXN, HEATR5A, RNF135, PGF, QPRT, CD248, BMP2, DLGAP5, SNTB2, CREBL2, P2RX4, SIGLEC14, A2ML1, RPS6KA4, LPAR4, STX16, PRR18, CNN2,
NLRP1, CCR1, SOX2-OT, PCBD2, KIF11, UBE2G2, TP53I13, AEBP1, DOLPP1, ECHDC2, GLTP, CCDC8, TMEM220, PDGFRL, CEBPD, PYCARD, ONECUT2, SPRY1, NMI, OR8H3, HLA-DMB, SRPX, SCARF1, CBY3, IL6R,
SELPLG, SLC6A16, DHRS3, ACOT13, SLC4A4, CARD9, MTARC2, PARP3, HCLS1, ADAM17, EEIG1, NUFIP1, ITPR2, MARCHF10, CA13, SERPINF1, PLEKHF1, PSMB8, KDSR, PZP, SYNPO, CLEC4A, LINC00467, NPEPL1, GASK1B,
NFKB2, PSME2, MTUS1, SENP2, TRIP10, FIGNL2, SLC67A1-AS, CALB2, HBZ, FOXJ1, P2RY13, NXNL1, ANKRD13C-DT, ARSI, FABP4, TTC8, ZNF396, TMEM184C, LCA5, COQ5, CMKLR1, ADAM9, CDC25B, CD163, GPR34,
TNS3, NR2F2, GCNT2, LOC728470, LOC643201, UTRN, MIS18A, PLEKHA4, PLOD2, ADAP2, SP110, PHLDB2, BEND7, NUF2, ATP1A1-AS1, EEA1, IFIT2, AQP1, TOX2, CFHR3, INGX, ZNF69, GMFG, LMO2, TNFRSF1A,
PON3, ELF1, LCP2, LOC284912, TMEM176B, TOM1, ATP9B, DEXI, ZNF608, GPR37L1, ABTB2, IFI27, KLHDC7A, SLC15A3, ENAH, CIT, AR, SNCAIP, PLA2G4A, LINC02381, B3GLCT, HTR3C, HERC5, FAM53C, CLEC18B,
SIPA1, IFI44L, NTNG1, FAM120AOS, KCNE5, FKBP10, CFAP96, SPP1, MICB, TAFA5, CA5B, SH3BP1, ANXA6, ADH1C, ALDH16A1, EYA1, HMGN5, LOC730101, ZBTB26, CYBB, PDZRN4, AMPD3, SFXN5, ZFHX4, SLC7A11,
AURKA, CNGA3, PLEK2, FNBP1, NTN5, GIMAP5, SPATA13, TGFB1I1, HLA-K, PXN

Gene set: inner CP in caudal cingulate cortex
